# macrophage proliferation

Organism: Mus musculus
Source: Gene Ontology annotations
Aspect: biological process
Evidence codes: IMP mutant phenotype

The expansion of a macrophage population by cell division.

Genes annotated directly (1):
- Pikfyve (phosphoinositide kinase, FYVE type zinc finger containing): involved in, IMP PMID:25178411

Further genes annotated to more specific terms (9):
Csf1 Gba1 Il33 Il34 Ndp Cx3cl1 Clu Trem2 Csf1r

Identifier: GO:0061517
Parent terms: is a leukocyte proliferation
Child terms with annotated genes: microglial cell proliferation (9)
